# congenital disorder of glycosylation Ir

Organism: Danio rerio
Source: Alliance of Genome Resources disease annotations
Evidence codes: IEA electronic annotation

A congenital disorder of glycosylation I that is characterized by failure to thrive, developmental delay, hypotonia, strabismus and hepatic dysfunction and has material basis in compound heterozygous mutation in the DDOST gene on chromosome 1p36.

Associated genes (1):
- ddost (dolichyl-diphosphooligosaccharide--protein glycosyltransferase non-catalytic subunit): implicated via orthology, IEA based on DDOST (Hsa)

Identifier: DOID:0080569
Synonyms: CDG1R; congenital disorder of glycosylation 1R; congenital disorder of glycosylation type 1R; congenital disorder of glycosylation, type Ir; DDOST-congenital disorder of glycosylation
Parent terms: is a congenital disorder of glycosylation type I; is a autosomal recessive disease
